tRNA methyltransferase activator activity
Bos taurus, Gene Ontology annotations

Binds to and increases the activity of a methyltransferase.

Identifier: GO:0141106
Parent terms: is a enzyme activator activity; is a methyltransferase regulator activity
Aspect: molecular function
Evidence codes: IBA biological aspect of ancestor

Genes annotated directly (1):
- TRMT112 (tRNA methyltransferase activator subunit 11-2): enables, IBA
